GO term: blood vessel endothelial cell migration involved in intussusceptive angiogenesis
Species: Mus musculus
Database: Gene Ontology annotations
Description: The orderly movement of endothelial cells into the extracellular matrix in order to form new blood vessels during intussusceptive angiogenesis.
Identifier: GO:0002044
Parent terms: is a blood vessel endothelial cell migration; part of intussusceptive angiogenesis
Aspect: biological process
Evidence codes: IMP mutant phenotype

Genes annotated directly (1):
- Lemd3 (LEM domain containing 3): acts upstream of or within, IMP PMID:16943282
